# polyprenyldihydroxybenzoate methyltransferase activity

Organism: Canis lupus familiaris
Source: Gene Ontology annotations
Aspect: molecular function
Evidence codes: IBA biological aspect of ancestor; IEA electronic annotation

Catalysis of the reaction: a 3,4-dihydroxy-5-all-trans-polyprenylbenzoate + S-adenosyl-L-methionine = a 3-methoxy,4-hydroxy-5-all-trans-polyprenylbenzoate + S-adenosyl-L-homocysteine + H+.

Genes annotated directly (1):
- COQ3 (coenzyme Q3, methyltransferase): enables, IEA; IBA

Identifier: GO:0010420
Synonyms: 3,4-dihydroxy-5-polyprenylbenzoic acid O-methyltransferase activity
Parent terms: is a S-adenosylmethionine-dependent methyltransferase activity
